16536878-SuppTable4
Homo sapiens, Harmonizome dataset GeneSigDB Published Gene Signatures

Study: PMID:16536878
Link: http://genesigdb.org/genesigdb/signaturedetail.jsp?signatureId=16536878-SuppTable4
Set type: PubMedID
Association: gene-PubMedID associations by PubMedID of publication reporting gene signature
Measurement: association by data aggregation

Genes (21):
- ACADSB (acyl-CoA dehydrogenase short/branched chain)
- CDH3 (cadherin 3)
- CDK2AP1 (cyclin dependent kinase 2 associated protein 1)
- CHI3L2 (chitinase 3 like 2)
- CRYAB (crystallin alpha B)
- CX3CL1 (C-X3-C motif chemokine ligand 1)
- ESR1 (estrogen receptor 1)
- FBP1 (fructose-bisphosphatase 1)
- FOXA1 (forkhead box A1)
- GABRP (gamma-aminobutyric acid type A receptor subunit pi)
- GATA3 (GATA binding protein 3)
- ID4 (inhibitor of DNA binding 4)
- IGFBP2 (insulin like growth factor binding protein 2)
- KRT5 (keratin 5)
- MFGE8 (milk fat globule EGF and factor V/VIII domain containing)
- NAT1 (N-acetyltransferase 1)
- SAA1 (serum amyloid A1)
- SLPI (secretory leukocyte peptidase inhibitor)
- TCEAL1 (transcription elongation factor A like 1)
- TFF3 (trefoil factor 3)
- TRIM29 (tripartite motif containing 29)
